Organism: Rattus norvegicus
Source: Alliance of Genome Resources disease annotations
Evidence codes: IEA electronic annotation

Associated genes (1):
- Thg1l (tRNA-histidine guanylyltransferase 1-like): implicated via orthology, IEA based on THG1L (Hsa)

Disease: autosomal recessive spinocerebellar ataxia 28
An autosomal recessive cerebellar ataxia characterized by onset in early childhood of mildly delayed motor development, gait ataxia, incoordination of fine motor movements, and dysarthria that has material basis in homozygous mutation in the THG1L gene on chromosome 5q33.
Identifier: DOID:0070409
Synonyms: SCAR28; THG1L-RELATED DISORDER
Parent terms: is a autosomal recessive cerebellar ataxia
